Gene list: Procainamide
Species: Homo sapiens
Database: Harmonizome dataset CTD Gene-Chemical Interactions
Description: 4-Aminobenzamide substituted on the amide N by a 2-(diethylamino)ethyl group. It is a pharmaceutical antiarrhythmic agent used for the medical treatment of cardiac arrhythmias. (Chemical Entities of Biological Interest Ontology, CHEBI_8428)
Link: http://ctdbase.org/detail.go?type=chem&acc=D011342
Set type: chemical
Association: gene-chemical associations by manual literature curation
Measurement: association by literature curation

Genes (8):
- RASSF1 (Ras association domain family member 1)
- CDKN2A (cyclin dependent kinase inhibitor 2A)
- MPO (myeloperoxidase)
- NAT1 (N-acetyltransferase 1)
- KCNH2 (potassium voltage-gated channel subfamily H member 2)
- SLC22A16 (solute carrier family 22 member 16)
- NAT2 (N-acetyltransferase 2)
- FOXP3 (forkhead box P3)
